Cell type: Mesenchymal stem cell, Germ
Species: Homo sapiens
Database: CellMarker 2.0
Cell Ontology: CL:0000134
Tissue: Germ
Condition: normal

Marker genes (6):
- ALCAM (activated leukocyte cell adhesion molecule): reported as CD166; company (PMID )
- CD44 (CD44 molecule (IN blood group)): company (PMID )
- ENG (endoglin): company (PMID )
- NT5E (5'-nucleotidase ecto): reported as CD73; company (PMID )
- PTPRC (protein tyrosine phosphatase receptor type C): reported as CD45; company (PMID )
- THY1 (Thy-1 cell surface antigen): reported as CD90; company (PMID )
